Organism: Mus musculus
Source: miEAA, GO Annotations indirect mature

microRNAs (96):
mmu-miR-511-3p, mmu-miR-3088-3p, mmu-miR-741-3p, mmu-miR-425-5p, mmu-miR-129-5p, mmu-miR-466l-5p, mmu-miR-471-3p, mmu-miR-3095-3p, mmu-miR-694, mmu-miR-324-3p, mmu-miR-34b-5p, mmu-miR-149-5p, mmu-miR-706, mmu-miR-9-5p, mmu-miR-21a-5p, mmu-miR-466h-5p, mmu-miR-17-5p, mmu-miR-539-5p, mmu-miR-599, mmu-miR-758-3p, mmu-miR-141-3p, mmu-miR-467h, mmu-miR-297a-5p, mmu-miR-467e-5p, mmu-miR-340-5p,
mmu-miR-7b-5p, mmu-miR-5101, mmu-let-7b-5p, mmu-miR-190a-5p, mmu-miR-128-3p, mmu-miR-590-3p, mmu-miR-451a, mmu-miR-369-3p, mmu-miR-344e-3p, mmu-miR-200a-3p, mmu-miR-494-3p, mmu-miR-881-3p, mmu-miR-488-3p, mmu-miR-103-3p, mmu-miR-541-5p, mmu-miR-136-5p, mmu-miR-335-3p, mmu-miR-3966, mmu-miR-339-3p, mmu-miR-374c-5p, mmu-miR-292a-5p, mmu-miR-433-3p, mmu-miR-466i-5p, mmu-miR-466m-5p, mmu-miR-378a-3p,
mmu-miR-122-5p, mmu-miR-466j, mmu-miR-290a-5p, mmu-miR-410-3p, mmu-miR-3087-3p, mmu-miR-338-3p, mmu-miR-3069-3p, mmu-miR-692, mmu-miR-181a-5p, mmu-miR-20a-5p, mmu-miR-374b-5p, mmu-miR-1a-3p, mmu-miR-22-5p, mmu-miR-142a-5p, mmu-miR-223-3p, mmu-miR-137-3p, mmu-miR-30a-5p, mmu-miR-1950, mmu-miR-301b-3p, mmu-miR-22-3p, mmu-miR-669m-5p, mmu-miR-124-3p, mmu-miR-106b-5p, mmu-miR-344d-3p, mmu-miR-466d-5p,
mmu-miR-19a-3p, mmu-miR-15a-5p, mmu-miR-370-3p, mmu-miR-466k, mmu-miR-140-3p, mmu-miR-5110, mmu-miR-668-3p, mmu-miR-29b-1-5p, mmu-miR-206-3p, mmu-miR-19b-3p, mmu-miR-466n-5p, mmu-miR-466f-5p, mmu-miR-26a-5p, mmu-miR-1199-5p, mmu-miR-24-3p, mmu-miR-677-5p, mmu-miR-30c-5p, mmu-miR-1970, mmu-miR-743a-3p, mmu-miR-743b-3p, mmu-miR-466f

microRNA set: regulation of ERK1 and ERK2 cascade (GO:0070372)
